Relations of Homo sapiens HFM1 in MSigDB transcription factor motif sets, through Pathway Commons

HFM1 has its expression controlled by GCM1; IL10; LEF1; MEIS1; POU2F1; TGIF1; ZEB1.